Organism: Homo sapiens
Source: HGNC gene groups

Members (1):
- L1TD1 (LINE1 type transposase domain containing 1)

Gene group: LINE1 element derived gene
Mammalian genomes comprise many active and fossilized retroelements. The obligate requirement for retroelement integration affords host genomes an opportunity to 'domesticate' retroelement genes for their own purpose, leading to important innovations in genome defense and placentation. While many such exaptations involve retroviruses, the L1TD1 gene is the only known domesticated gene whose protein-coding sequence is almost entirely derived from a LINE-1 (L1) retroelement. References: PMID:25211013, PMID:40112032.
Identifier: HGNC group 3467
Parent terms: subgroup of Retrotransposon derived genes
